# nucleotide-sugar biosynthetic process

Organism: Escherichia coli K-12
Source: Gene Ontology annotations
Aspect: biological process
Evidence codes: IDA direct assay; IEA electronic annotation

The chemical reactions and pathways resulting in the formation of nucleotide-sugars, any nucleotide-carbohydrate in which the distal phosphoric residue of a nucleoside 5'-diphosphate is in glycosidic linkage with a monosaccharide or monosaccharide derivative.

Genes annotated directly (2):
- fcl (GDP-L-fucose synthase): involved in, IEA
- rfbB (dTDP-glucose 4,6-dehydratase 1): acts upstream of or within, IDA PMID:14235522

Further genes annotated to more specific terms (20):
- ugd (UDP-glucose 6-dehydrogenase)
- rfbA (glucose-1-phosphate thymidylyltransferase 1)
- frlB (fructoselysine 6-phosphate deglycase)
- kdsB (3-deoxy-manno-octulosonate cytidylyltransferase)
- glmU (fused N-acetylglucosamine-1-phosphate uridyltransferase and glucosamine-1-phosphate acetyltransferase)
- murA (UDP-N-acetylglucosamine 1-carboxyvinyltransferase)
- ydcK (putative acyltransferase YdcK)
- rfbD (dTDP-4-dehydrorhamnose reductase)
- nagB (glucosamine-6-phosphate deaminase)
- hldE (fused heptose 7-phosphate kinase/heptose 1-phosphate adenyltransferase)
- cpsB (mannose-1-phosphate guanylyltransferase)
- gmhB (D-glycero-beta-D-manno-heptose-1,7-bisphosphate 7-phosphatase)
- cpsG (phosphomannomutase)
- gmd (GDP-mannose 4,6-dehydratase)
- arnA (fused UDP-4-amino-4-deoxy-L-arabinose formyltransferase/UDP-glucuronate dehydrogenase)
- rfbC (dTDP-4-dehydrorhamnose 3,5-epimerase)
- rfaD (ADP-L-glycero-D-mannoheptose 6-epimerase)
- glmS (L-glutamine--D-fructose-6-phosphate aminotransferase)
- manA (mannose-6-phosphate isomerase)
- glmM (phosphoglucosamine mutase)

Identifier: GO:0009226
Synonyms: nucleotide-sugar anabolism; nucleotide-sugar biosynthesis; nucleotide-sugar formation; nucleotide-sugar synthesis
Parent terms: is a nucleotide-sugar metabolic process; is a carbohydrate derivative biosynthetic process; is a nucleoside phosphate biosynthetic process
Child terms with annotated genes: UDP-N-acetylglucosamine biosynthetic process (6); UDP-glucuronate biosynthetic process (1); GDP-mannose biosynthetic process (3); UDP-N-acetylgalactosamine biosynthetic process (1); dTDP-rhamnose biosynthetic process (4); UDP-D-xylose biosynthetic process (1); CMP-keto-3-deoxy-D-manno-octulosonic acid biosynthetic process (1); GDP-L-fucose biosynthetic process (2); ADP-L-glycero-beta-D-manno-heptose biosynthetic process (3); UDP-4-deoxy-4-formamido-beta-L-arabinopyranose biosynthetic process (1)
